Transcription factor: Kdm5a (lysine demethylase 5A)
Species: Mus musculus
Database: TransmiR v3, ChIP-seq

Level 1: binding at a predicted promoter (101):
- mmu-mir-187
- mmu-mir-5615-1
- mmu-mir-3086
- mmu-mir-7673
- mmu-mir-12187
- mmu-mir-12197
- mmu-mir-6956
- mmu-mir-6387
- mmu-mir-688
- mmu-mir-1982
- mmu-mir-6347
- mmu-mir-1893
- mmu-mir-12206
- mmu-mir-27b
- mmu-mir-1902
- mmu-mir-7012
- mmu-mir-6995
- mmu-mir-2861
- mmu-mir-12188
- mmu-mir-7074
- mmu-mir-7578
- mmu-mir-3083b
- mmu-mir-1970c
- mmu-mir-674
- mmu-mir-1271
- mmu-mir-709
- mmu-mir-132
- mmu-mir-6922
- mmu-mir-5615-2
- mmu-mir-1946b
- mmu-mir-23b
- mmu-mir-484
- mmu-mir-592
- mmu-mir-212
- mmu-mir-7237
- mmu-mir-497b
- mmu-mir-32
- mmu-mir-183
- mmu-mir-6921
- mmu-mir-96
- mmu-mir-12186
- mmu-mir-101c
- mmu-mir-701
- mmu-mir-5104b
- mmu-mir-6898
- mmu-mir-6409
- mmu-mir-7658
- mmu-mir-9718
- mmu-mir-6926
- mmu-mir-5119
- mmu-mir-7233
- mmu-mir-1894
- mmu-mir-12193
- mmu-mir-12202
- mmu-mir-5136
- mmu-mir-1945
- mmu-mir-5627
- mmu-mir-9-3
- mmu-mir-12185
- mmu-mir-125b-2
- mmu-mir-6769b
- mmu-mir-3960
- mmu-mir-195a
- mmu-mir-7666
- mmu-mir-7088
- mmu-mir-345
- mmu-mir-6953
- mmu-mir-7653
- mmu-mir-146b
- mmu-mir-5106
- mmu-mir-6930
- mmu-mir-713
- mmu-mir-24-1
- mmu-mir-219a-1
- mmu-mir-7046
- mmu-mir-497a
- mmu-mir-6991
- mmu-mir-1938
- mmu-mir-138-2
- mmu-mir-466f-4
- mmu-mir-3083
- mmu-mir-695
- mmu-mir-7020
- mmu-mir-7085
- mmu-mir-21a
- mmu-mir-8107
- mmu-mir-1970b
- mmu-mir-8111
- mmu-mir-182
- mmu-mir-5620
- mmu-mir-26b
- mmu-mir-12192
- mmu-mir-6541
- mmu-mir-7117
- mmu-mir-7065
- mmu-mir-706
- mmu-mir-8098
- mmu-mir-12180
- mmu-mir-1956
- mmu-mir-6236
- mmu-mir-3079

Level 2: binding at a promoter supported by high-throughput data (278):
mmu-mir-18a mmu-mir-491 mmu-mir-6979 mmu-mir-29c mmu-mir-8094 mmu-mir-721 mmu-mir-664 mmu-mir-6964 mmu-mir-5122 mmu-mir-704 mmu-mir-7053 mmu-mir-698 mmu-mir-6967-2 mmu-mir-7647 mmu-mir-103-1 mmu-mir-546 mmu-mir-30e mmu-mir-17 mmu-mir-5124a mmu-mir-687 mmu-mir-6960 mmu-mir-7052 mmu-mir-7672 mmu-mir-5621 mmu-mir-7027
mmu-mir-350 mmu-mir-6916 mmu-mir-5131 mmu-mir-6943 mmu-mir-5618 mmu-mir-7024 mmu-mir-6929 mmu-mir-1306 mmu-mir-7033 mmu-mir-3618 mmu-mir-7669 mmu-mir-3064 mmu-mir-5101 mmu-mir-7667 mmu-mir-3572 mmu-mir-6359 mmu-mir-210 mmu-mir-1291 mmu-mir-7067 mmu-mir-1947 mmu-mir-361 mmu-mir-7670 mmu-mir-702 mmu-mir-7225 mmu-mir-30d
mmu-mir-6984 mmu-mir-3620 mmu-mir-6951 mmu-mir-6907 mmu-mir-7048 mmu-mir-5116 mmu-mir-7051 mmu-mir-140 mmu-mir-3473a mmu-mir-7668 mmu-mir-7115 mmu-mir-6986 mmu-mir-3088 mmu-mir-6997 mmu-mir-3094 mmu-mir-6947 mmu-mir-6948 mmu-mir-7089 mmu-mir-191 mmu-mir-3473e mmu-mir-6990 mmu-mir-7119 mmu-mir-1839 mmu-mir-7071 mmu-mir-694
mmu-mir-5125 mmu-mir-3091 mmu-mir-7028 mmu-mir-6966 mmu-mir-7017 mmu-mir-6976 mmu-mir-7013 mmu-mir-3474 mmu-mir-719 mmu-mir-7075 mmu-mir-1930 mmu-mir-6988 mmu-mir-7002 mmu-mir-93 mmu-mir-8106 mmu-mir-6993 mmu-mir-8118 mmu-mir-7026 mmu-mir-6955 mmu-mir-7664 mmu-mir-7029 mmu-mir-6902 mmu-mir-1b mmu-mir-7651 mmu-mir-6913
mmu-mir-3095 mmu-mir-686 mmu-mir-7036b mmu-mir-5113 mmu-mir-7674 mmu-mir-7006 mmu-mir-7061 mmu-mir-3082 mmu-mir-7068 mmu-mir-7081 mmu-mir-872 mmu-mir-29b-2 mmu-mir-148a mmu-mir-8101 mmu-mir-693 mmu-mir-7a-1 mmu-mir-130a mmu-mir-1960 mmu-mir-3535 mmu-mir-103-2 mmu-mir-6407 mmu-mir-7038 mmu-mir-6933 mmu-mir-7219 mmu-mir-3101
mmu-mir-6971 mmu-mir-339 mmu-mir-6954 mmu-mir-1934 mmu-mir-697 mmu-mir-1964 mmu-mir-6912 mmu-mir-6936 mmu-mir-7037 mmu-mir-26a-2 mmu-mir-6400 mmu-mir-3077 mmu-mir-1198 mmu-mir-6959 mmu-mir-1892 mmu-mir-7238 mmu-mir-5619 mmu-mir-33 mmu-mir-6998 mmu-mir-128-1 mmu-mir-1929 mmu-mir-7092 mmu-mir-92a-1 mmu-mir-6965 mmu-mir-7069
mmu-mir-5100 mmu-mir-186 mmu-mir-3112 mmu-mir-7661 mmu-mir-7042 mmu-mir-148b mmu-mir-3473g mmu-mir-344i mmu-mir-678 mmu-mir-1191a mmu-mir-3068 mmu-mir-5622 mmu-mir-331 mmu-mir-761 mmu-mir-9769 mmu-mir-7663 mmu-mir-204 mmu-mir-324 mmu-mir-6931 mmu-mir-107 mmu-mir-6908 mmu-mir-3069 mmu-mir-3060 mmu-mir-6987 mmu-mir-7016
mmu-mir-25 mmu-mir-7034 mmu-mir-7040 mmu-mir-7003 mmu-mir-7646 mmu-mir-5134 mmu-mir-20a mmu-mir-707 mmu-mir-151 mmu-mir-6958 mmu-mir-7015 mmu-mir-7031 mmu-mir-425 mmu-mir-6994 mmu-mir-3113 mmu-mir-3569 mmu-mir-6345 mmu-mir-3084-2 mmu-mir-7030 mmu-mir-6925 mmu-mir-7682 mmu-mir-6897 mmu-mir-7079 mmu-mir-671 mmu-mir-6968
mmu-mir-7036a mmu-mir-7665 mmu-mir-1967 mmu-mir-1843b mmu-mir-6402 mmu-mir-6904 mmu-mir-6371 mmu-mir-301a mmu-mir-7064 mmu-mir-6952 mmu-mir-343 mmu-mir-7650 mmu-mir-700 mmu-mir-6928 mmu-mir-101b mmu-mir-7070 mmu-mir-7084 mmu-mir-7082 mmu-mir-1958 mmu-mir-6900 mmu-mir-1950 mmu-mir-6967-1 mmu-mir-185 mmu-mir-8093 mmu-mir-320
mmu-mir-692-1 mmu-mir-219b mmu-mir-6946 mmu-mir-3473f mmu-mir-3098 mmu-mir-7648 mmu-mir-6975 mmu-mir-7049 mmu-let-7f-2 mmu-mir-598 mmu-mir-8103 mmu-mir-19a mmu-mir-3066 mmu-mir-3057 mmu-mir-15b mmu-mir-7087 mmu-mir-5624 mmu-mir-6942 mmu-mir-3103 mmu-mir-219c mmu-mir-16-2 mmu-mir-7022 mmu-mir-7060 mmu-mir-705 mmu-mir-19b-1
mmu-mir-7083 mmu-mir-6992 mmu-mir-6919 mmu-mir-6516 mmu-mir-3473d mmu-mir-7073 mmu-mir-30c-1 mmu-mir-877 mmu-let-7g mmu-mir-98 mmu-mir-3084-1 mmu-mir-677 mmu-mir-455 mmu-mir-423 mmu-mir-106b mmu-mir-3062 mmu-mir-1192 mmu-mir-6932 mmu-mir-8112 mmu-mir-6905 mmu-mir-7675 mmu-mir-7091 mmu-mir-7677 mmu-mir-6970 mmu-mir-5625
mmu-mir-7021 mmu-mir-1951 mmu-mir-7035
